# negative regulation of homotypic cell-cell adhesion

Organism: Drosophila melanogaster
Source: Gene Ontology annotations
Aspect: biological process
Evidence codes: IDA direct assay; IEA electronic annotation

Any process that stops, prevents, or reduces the frequency, rate, or extent of homotypic cell-cell adhesion.

Genes annotated directly (2):
- CG5554 (uncharacterized protein): involved in, IEA
- hh (hedgehog): involved in, IDA PMID:31209108

Identifier: GO:0034111
Parent terms: is a negative regulation of cell-cell adhesion; is a regulation of homotypic cell-cell adhesion
Regulates: negatively regulates homotypic cell-cell adhesion
